# guanine/thymine mispair binding

Organism: Bos taurus
Source: Gene Ontology annotations
Aspect: molecular function
Evidence codes: IEA electronic annotation

Binding to a double-stranded DNA region containing a G/T mispair.

Genes annotated directly (1):
- MSH2 (mutS homolog 2): contributes to, IEA

Identifier: GO:0032137
Synonyms: G/T mispair binding; T/G mispair binding; thymine/guanine mispair binding
Parent terms: is a mismatched DNA binding
